# regulation of peroxisome organization

Organism: Rattus norvegicus
Source: Gene Ontology annotations
Aspect: biological process
Evidence codes: IEA electronic annotation; ISO sequence orthology

Any process that modulates the frequency, rate or extent of peroxisome organization.

Genes annotated directly (3):
- Dnm1l (dynamin 1-like): involved in, IEA; ISO
- Mavs (mitochondrial antiviral signaling protein): involved in, IEA; ISO
- Pjvk (pejvakin): involved in, IEA; ISO

Identifier: GO:1900063
Synonyms: regulation of peroxisome organisation
Parent terms: is a regulation of organelle organization
Regulates: regulates peroxisome organization
